# resistance to chemicals: decreased (N-nitrosodimethylamine)

Organism: Saccharomyces cerevisiae S288C
Source: Saccharomyces Genome Database phenotype annotations

Genes whose perturbation gives this phenotype (132):
- SIW14 (putative tyrosine protein phosphatase SIW14): null, homozygous diploid, competitive growth, 2-fold or greater sensitivity to NDMA treatment based on a fitness defect (FD) score significance th PMID:34127714
- COX9 (cytochrome c oxidase subunit VIIa): null, homozygous diploid, competitive growth, 2-fold or greater sensitivity to NDMA treatment based on a fitness defect (FD) score significance th PMID:34127714
- PEP7 (phosphatidylinositol-3-phosphate binding protein): null, homozygous diploid, competitive growth, 2-fold or greater sensitivity to NDMA treatment based on a fitness defect (FD) score significance th PMID:34127714
- MDM12 (ERMES complex subunit MDM12): null, homozygous diploid, competitive growth, 2-fold or greater sensitivity to NDMA treatment based on a fitness defect (FD) score significance th PMID:34127714
- GCN3 (translation initiation factor eIF2B subunit alpha): null, homozygous diploid, competitive growth, 2-fold or greater sensitivity to NDMA treatment based on a fitness defect (FD) score significance th PMID:34127714
- MFT1 (Mft1p): null, homozygous diploid, competitive growth, 2-fold or greater sensitivity to NDMA treatment based on a fitness defect (FD) score significance th PMID:34127714
- PRO1 (glutamate 5-kinase): null, homozygous diploid, competitive growth, 2-fold or greater sensitivity to NDMA treatment based on a fitness defect (FD) score significance th PMID:34127714
- IMG1 (mitochondrial 54S ribosomal protein bL19m IMG1): null, homozygous diploid, competitive growth, 2-fold or greater sensitivity to NDMA treatment based on a fitness defect (FD) score significance th PMID:34127714
- VPS27 (ESCRT-0 subunit protein VPS27): null, homozygous diploid, competitive growth, 2-fold or greater sensitivity to NDMA treatment based on a fitness defect (FD) score significance th PMID:34127714
- ELP6 (Elongator subunit ELP6): null, homozygous diploid, competitive growth, 2-fold or greater sensitivity to NDMA treatment based on a fitness defect (FD) score significance th PMID:34127714
- DHH1 (DExD/H-box ATP-dependent RNA helicase DHH1): null, homozygous diploid, competitive growth, 2-fold or greater sensitivity to NDMA treatment based on a fitness defect (FD) score significance th PMID:34127714
- PPT2 (holo-): null, homozygous diploid, competitive growth, 2-fold or greater sensitivity to NDMA treatment based on a fitness defect (FD) score significance th PMID:34127714
- GCN4 (amino acid starvation-responsive transcription factor GCN4): null, homozygous diploid, competitive growth, 2-fold or greater sensitivity to NDMA treatment based on a fitness defect (FD) score significance th PMID:34127714
- RAD18 (E3 ubiquitin-protein ligase RAD18): null, homozygous diploid, competitive growth, 2-fold or greater sensitivity to NDMA treatment based on a fitness defect (FD) score significance th PMID:34127714
- GGC1 (Ggc1p): null, homozygous diploid, competitive growth, 2-fold or greater sensitivity to NDMA treatment based on a fitness defect (FD) score significance th PMID:34127714
- RSM19 (mitochondrial 37S ribosomal protein uS19m RSM19): null, homozygous diploid, competitive growth, 2-fold or greater sensitivity to NDMA treatment based on a fitness defect (FD) score significance th PMID:34127714
- SND3 (Snd3p): null, homozygous diploid, competitive growth, 2-fold or greater sensitivity to NDMA treatment based on a fitness defect (FD) score significance th PMID:34127714
- KRE1 (Kre1p): null, homozygous diploid, competitive growth, 2-fold or greater sensitivity to NDMA treatment based on a fitness defect (FD) score significance th PMID:34127714
- BEM4 (Bem4p): null, homozygous diploid, competitive growth, 2-fold or greater sensitivity to NDMA treatment based on a fitness defect (FD) score significance th PMID:34127714
- LCB5 (sphinganine kinase LCB5): null, homozygous diploid, competitive growth, 2-fold or greater sensitivity to NDMA treatment based on a fitness defect (FD) score significance th PMID:34127714
- COX6 (cytochrome c oxidase subunit VI): null, homozygous diploid, competitive growth, 2-fold or greater sensitivity to NDMA treatment based on a fitness defect (FD) score significance th PMID:34127714
- MSW1 (tryptophan--tRNA ligase MSW1): null, homozygous diploid, competitive growth, 2-fold or greater sensitivity to NDMA treatment based on a fitness defect (FD) score significance th PMID:34127714
- VPS4 (AAA family ATPase VPS4): null, homozygous diploid, competitive growth, 2-fold or greater sensitivity to NDMA treatment based on a fitness defect (FD) score significance th PMID:34127714
- MRP1 (mitochondrial 37S ribosomal protein mS43 MRP1): null, homozygous diploid, competitive growth, 2-fold or greater sensitivity to NDMA treatment based on a fitness defect (FD) score significance th PMID:34127714
- IRC19 (Irc19p): null, homozygous diploid, competitive growth, 2-fold or greater sensitivity to NDMA treatment based on a fitness defect (FD) score significance th PMID:34127714
- NHX1 (bifunctional K:H/Na:H antiporter NHX1): null, homozygous diploid, competitive growth, 2-fold or greater sensitivity to NDMA treatment based on a fitness defect (FD) score significance th PMID:34127714
- HMI1 (ATP-dependent 3'-5' DNA helicase): null, homozygous diploid, competitive growth, 2-fold or greater sensitivity to NDMA treatment based on a fitness defect (FD) score significance th PMID:34127714
- TAT1 (amino acid transporter TAT1): null, homozygous diploid, competitive growth, 2-fold or greater sensitivity to NDMA treatment based on a fitness defect (FD) score significance th PMID:34127714
- MCT1: null, homozygous diploid, competitive growth, 2-fold or greater sensitivity to NDMA treatment based on a fitness defect (FD) score significance th PMID:34127714
- HFA1 (acetyl-CoA carboxylase HFA1): null, homozygous diploid, competitive growth, 2-fold or greater sensitivity to NDMA treatment based on a fitness defect (FD) score significance th PMID:34127714
- MEF1 (Mef1p): null, homozygous diploid, competitive growth, 2-fold or greater sensitivity to NDMA treatment based on a fitness defect (FD) score significance th PMID:34127714
- SSD1 (mRNA-binding translational repressor SSD1): null, homozygous diploid, competitive growth, 2-fold or greater sensitivity to NDMA treatment based on a fitness defect (FD) score significance th PMID:34127714
- VPS9 (guanine nucleotide exchange factor VPS9): null, homozygous diploid, competitive growth, 2-fold or greater sensitivity to NDMA treatment based on a fitness defect (FD) score significance th PMID:34127714
- ISA2 (Isa2p): null, homozygous diploid, competitive growth, 2-fold or greater sensitivity to NDMA treatment based on a fitness defect (FD) score significance th PMID:34127714
- COQ2 (4-hydroxybenzoate octaprenyltransferase): null, homozygous diploid, competitive growth, 2-fold or greater sensitivity to NDMA treatment based on a fitness defect (FD) score significance th PMID:34127714
- RML2 (mitochondrial 54S ribosomal protein uL2m RML2): null, homozygous diploid, competitive growth, 2-fold or greater sensitivity to NDMA treatment based on a fitness defect (FD) score significance th PMID:34127714
- PFK26 (6-phosphofructo-2-kinase): null, homozygous diploid, competitive growth, 2-fold or greater sensitivity to NDMA treatment based on a fitness defect (FD) score significance th PMID:34127714
- SWM1 (Swm1p): null, homozygous diploid, competitive growth, 2-fold or greater sensitivity to NDMA treatment based on a fitness defect (FD) score significance th PMID:34127714
- RRF1 (Rrf1p): null, homozygous diploid, competitive growth, 2-fold or greater sensitivity to NDMA treatment based on a fitness defect (FD) score significance th PMID:34127714
- UBA3 (NEDD8-activating protein UBA3): null, homozygous diploid, competitive growth, 2-fold or greater sensitivity to NDMA treatment based on a fitness defect (FD) score significance th PMID:34127714
- ARG3 (ornithine carbamoyltransferase): null, homozygous diploid, competitive growth, 2-fold or greater sensitivity to NDMA treatment based on a fitness defect (FD) score significance th PMID:34127714
- YDR149C: null, homozygous diploid, competitive growth, 2-fold or greater sensitivity to NDMA treatment based on a fitness defect (FD) score significance th PMID:34127714
- ORT1 (Ort1p): null, homozygous diploid, competitive growth, 2-fold or greater sensitivity to NDMA treatment based on a fitness defect (FD) score significance th PMID:34127714
- GEP5 (Gep5p): null, homozygous diploid, competitive growth, 2-fold or greater sensitivity to NDMA treatment based on a fitness defect (FD) score significance th PMID:34127714
- GID11 (Gid11p): null, homozygous diploid, competitive growth, 2-fold or greater sensitivity to NDMA treatment based on a fitness defect (FD) score significance th PMID:34127714
- NPL6 (Npl6p): null, homozygous diploid, competitive growth, 2-fold or greater sensitivity to NDMA treatment based on a fitness defect (FD) score significance th PMID:34127714
- SRV2 (adenylate cyclase-binding protein): null, homozygous diploid, competitive growth, 2-fold or greater sensitivity to NDMA treatment based on a fitness defect (FD) score significance th PMID:34127714
- RAD5 (DNA helicase RAD5): null, homozygous diploid, competitive growth, 2-fold or greater sensitivity to NDMA treatment based on a fitness defect (FD) score significance th PMID:34127714
- AAT2 (aspartate transaminase AAT2): null, homozygous diploid, competitive growth, 2-fold or greater sensitivity to NDMA treatment based on a fitness defect (FD) score significance th PMID:34127714
- OCT1 (metalloendopeptidase): null, homozygous diploid, competitive growth, 2-fold or greater sensitivity to NDMA treatment based on a fitness defect (FD) score significance th PMID:34127714
- VPS36 (ESCRT-II subunit protein VPS36): null, homozygous diploid, competitive growth, 2-fold or greater sensitivity to NDMA treatment based on a fitness defect (FD) score significance th PMID:34127714
- MEF2 (mitochondrial elongation factor MEF2): null, homozygous diploid, competitive growth, 2-fold or greater sensitivity to NDMA treatment based on a fitness defect (FD) score significance th PMID:34127714
- IPK1 (inositol pentakisphosphate 2-kinase): null, homozygous diploid, competitive growth, 2-fold or greater sensitivity to NDMA treatment based on a fitness defect (FD) score significance th PMID:34127714
- GTF1 (glutamyl-tRNA(Gln) amidotransferase subunit F): null, homozygous diploid, competitive growth, 2-fold or greater sensitivity to NDMA treatment based on a fitness defect (FD) score significance th PMID:34127714
- RAS2 (Ras family GTPase RAS2): null, homozygous diploid, competitive growth, 2-fold or greater sensitivity to NDMA treatment based on a fitness defect (FD) score significance th PMID:34127714
- ETR1 (enoyl-): null, homozygous diploid, competitive growth, 2-fold or greater sensitivity to NDMA treatment based on a fitness defect (FD) score significance th PMID:34127714
- SLS1 (Sls1p): null, homozygous diploid, competitive growth, 2-fold or greater sensitivity to NDMA treatment based on a fitness defect (FD) score significance th PMID:34127714
- LIP5 (lipoate synthase): null, homozygous diploid, competitive growth, 2-fold or greater sensitivity to NDMA treatment based on a fitness defect (FD) score significance th PMID:34127714
- VPS5 (sorting nexin 1): null, homozygous diploid, competitive growth, 2-fold or greater sensitivity to NDMA treatment based on a fitness defect (FD) score significance th PMID:34127714
- VAM10 (Vam10p): null, homozygous diploid, competitive growth, 2-fold or greater sensitivity to NDMA treatment based on a fitness defect (FD) score significance th PMID:34127714
- PMR1 (Ca(2+)/Mn(2+)-transporting P-type ATPase PMR1): null, homozygous diploid, competitive growth, 2-fold or greater sensitivity to NDMA treatment based on a fitness defect (FD) score significance th PMID:34127714
- ARG1 (argininosuccinate synthase): null, homozygous diploid, competitive growth, 2-fold or greater sensitivity to NDMA treatment based on a fitness defect (FD) score significance th PMID:34127714
- YGL218W: null, homozygous diploid, competitive growth, 2-fold or greater sensitivity to NDMA treatment based on a fitness defect (FD) score significance th PMID:34127714
- MRP7 (mitochondrial 54S ribosomal protein bL27m MRP7): null, homozygous diploid, competitive growth, 2-fold or greater sensitivity to NDMA treatment based on a fitness defect (FD) score significance th PMID:34127714
- NPL3 (mRNA-binding protein NPL3): null, homozygous diploid, competitive growth, 2-fold or greater sensitivity to NDMA treatment based on a fitness defect (FD) score significance th PMID:34127714
- OAR1 (3-oxoacyl-): null, homozygous diploid, competitive growth, 2-fold or greater sensitivity to NDMA treatment based on a fitness defect (FD) score significance th PMID:34127714
- AIM26 (Aim26p): null, homozygous diploid, competitive growth, 2-fold or greater sensitivity to NDMA treatment based on a fitness defect (FD) score significance th PMID:34127714
- ARG4 (argininosuccinate lyase ARG4): null, homozygous diploid, competitive growth, 2-fold or greater sensitivity to NDMA treatment based on a fitness defect (FD) score significance th PMID:34127714
- LPD1 (dihydrolipoyl dehydrogenase): null, homozygous diploid, competitive growth, 2-fold or greater sensitivity to NDMA treatment based on a fitness defect (FD) score significance th PMID:34127714
- SMI1 (Smi1p): null, homozygous diploid, competitive growth, 2-fold or greater sensitivity to NDMA treatment based on a fitness defect (FD) score significance th PMID:34127714
- PFK2 (6-phosphofructokinase subunit beta): null, homozygous diploid, competitive growth, 2-fold or greater sensitivity to NDMA treatment based on a fitness defect (FD) score significance th PMID:34127714
- FYV10 (glucose-induced degradation complex subunit FYV10): null, homozygous diploid, competitive growth, 2-fold or greater sensitivity to NDMA treatment based on a fitness defect (FD) score significance th PMID:34127714
- HUR1 (Hur1p): null, homozygous diploid, competitive growth, 2-fold or greater sensitivity to NDMA treatment based on a fitness defect (FD) score significance th PMID:34127714
- MNN10 (alpha-1,6-mannosyltransferase): null, homozygous diploid, competitive growth, 2-fold or greater sensitivity to NDMA treatment based on a fitness defect (FD) score significance th PMID:34127714
- MRP51 (mitochondrial 37S ribosomal protein bS1m MRP51): null, homozygous diploid, competitive growth, 2-fold or greater sensitivity to NDMA treatment based on a fitness defect (FD) score significance th PMID:34127714
- RPP1A (ribosomal protein P1 RPP1A): null, homozygous diploid, competitive growth, 2-fold or greater sensitivity to NDMA treatment based on a fitness defect (FD) score significance th PMID:34127714
- ARG7 (glutamate N-acetyltransferase): null, homozygous diploid, competitive growth, 2-fold or greater sensitivity to NDMA treatment based on a fitness defect (FD) score significance th PMID:34127714
- MPC1 (pyruvate transporter MPC1): null, homozygous diploid, competitive growth, 2-fold or greater sensitivity to NDMA treatment based on a fitness defect (FD) score significance th PMID:34127714
- MRPS5 (mitochondrial 37S ribosomal protein uS5m MRPS5): null, homozygous diploid, competitive growth, 2-fold or greater sensitivity to NDMA treatment based on a fitness defect (FD) score significance th PMID:34127714
- ISA1 (Fe-binding Fe/S cluster assembly protein ISA1): null, homozygous diploid, competitive growth, 2-fold or greater sensitivity to NDMA treatment based on a fitness defect (FD) score significance th PMID:34127714
- DCS1 (5'-(N(7)-methyl 5'-triphosphoguanosine)-(mRNA) diphosphatase): null, homozygous diploid, competitive growth, 2-fold or greater sensitivity to NDMA treatment based on a fitness defect (FD) score significance th PMID:34127714
- GCV3 (glycine decarboxylase subunit H): null, homozygous diploid, competitive growth, 2-fold or greater sensitivity to NDMA treatment based on a fitness defect (FD) score significance th PMID:34127714
- ANP1 (Anp1p): null, homozygous diploid, competitive growth, 2-fold or greater sensitivity to NDMA treatment based on a fitness defect (FD) score significance th PMID:34127714
- MDJ1 (Mdj1p): null, homozygous diploid, competitive growth, 2-fold or greater sensitivity to NDMA treatment based on a fitness defect (FD) score significance th PMID:34127714
- VPS8 (CORVET complex membrane-binding subunit VPS8): null, homozygous diploid, competitive growth, 2-fold or greater sensitivity to NDMA treatment based on a fitness defect (FD) score significance th PMID:34127714
- YOR302W (uncharacterized protein): null, homozygous diploid, competitive growth, 2-fold or greater sensitivity to NDMA treatment based on a fitness defect (FD) score significance th PMID:34127714
- MMM1 (ERMES complex subunit MMM1): null, homozygous diploid, competitive growth, 2-fold or greater sensitivity to NDMA treatment based on a fitness defect (FD) score significance th PMID:34127714
- IBA57 (Iba57p): null, homozygous diploid, competitive growth, 2-fold or greater sensitivity to NDMA treatment based on a fitness defect (FD) score significance th PMID:34127714
- VPS45 (Vps45p): null, homozygous diploid, competitive growth, 2-fold or greater sensitivity to NDMA treatment based on a fitness defect (FD) score significance th PMID:34127714
- PTC1 (type 2C protein phosphatase PTC1): null, homozygous diploid, competitive growth, 2-fold or greater sensitivity to NDMA treatment based on a fitness defect (FD) score significance th PMID:34127714
- RTS1 (protein phosphatase 2A regulatory subunit RTS1): null, homozygous diploid, competitive growth, 2-fold or greater sensitivity to NDMA treatment based on a fitness defect (FD) score significance th PMID:34127714
- BST1 (Bst1p): null, homozygous diploid, competitive growth, 2-fold or greater sensitivity to NDMA treatment based on a fitness defect (FD) score significance th PMID:34127714
- HSM3 (Hsm3p): null, homozygous diploid, competitive growth, 2-fold or greater sensitivity to NDMA treatment based on a fitness defect (FD) score significance th PMID:34127714
- PEP12 (SNAP receptor PEP12): null, homozygous diploid, competitive growth, 2-fold or greater sensitivity to NDMA treatment based on a fitness defect (FD) score significance th PMID:34127714
- AEP3 (Aep3p): null, homozygous diploid, competitive growth, 2-fold or greater sensitivity to NDMA treatment based on a fitness defect (FD) score significance th PMID:34127714
- GOS1 (Gos1p): null, homozygous diploid, competitive growth, 2-fold or greater sensitivity to NDMA treatment based on a fitness defect (FD) score significance th PMID:34127714
- EXO5 (Exo5p): null, homozygous diploid, competitive growth, 2-fold or greater sensitivity to NDMA treatment based on a fitness defect (FD) score significance th PMID:34127714
- MNN11 (alpha-1,6-mannosyltransferase): null, homozygous diploid, competitive growth, 2-fold or greater sensitivity to NDMA treatment based on a fitness defect (FD) score significance th PMID:34127714
- VPS16 (tethering complex subunit VPS16): null, homozygous diploid, competitive growth, 2-fold or greater sensitivity to NDMA treatment based on a fitness defect (FD) score significance th PMID:34127714
- PDB1 (pyruvate dehydrogenase (acetyl-transferring) subunit E1 beta): null, homozygous diploid, competitive growth, 2-fold or greater sensitivity to NDMA treatment based on a fitness defect (FD) score significance th PMID:34127714
- MTG1 (putative GTPase MTG1): null, homozygous diploid, competitive growth, 2-fold or greater sensitivity to NDMA treatment based on a fitness defect (FD) score significance th PMID:34127714
- FMO1 (N,N-dimethylaniline monooxygenase): null, homozygous diploid, competitive growth, 2-fold or greater sensitivity to NDMA treatment based on a fitness defect (FD) score significance th PMID:34127714
- ARG2 (acetyl-CoA:L-glutamate N-acetyltransferase): null, homozygous diploid, competitive growth, 2-fold or greater sensitivity to NDMA treatment based on a fitness defect (FD) score significance th PMID:34127714
- SPT4 (transcription elongation factor SPT4): null, homozygous diploid, competitive growth, 2-fold or greater sensitivity to NDMA treatment based on a fitness defect (FD) score significance th PMID:34127714
- LAT1 (dihydrolipoyllysine-residue acetyltransferase): null, homozygous diploid, competitive growth, 2-fold or greater sensitivity to NDMA treatment based on a fitness defect (FD) score significance th PMID:34127714
- MRPL51 (mitochondrial 54S ribosomal protein mL43 MRPL51): null, homozygous diploid, competitive growth, 2-fold or greater sensitivity to NDMA treatment based on a fitness defect (FD) score significance th PMID:34127714
- AIM22 (putative lipoate--protein ligase): null, homozygous diploid, competitive growth, 2-fold or greater sensitivity to NDMA treatment based on a fitness defect (FD) score significance th PMID:34127714
- ARG56 (bifunctional acetylglutamate kinase/N-acetyl-gamma-glutamyl-phosphate reductase): null, homozygous diploid, competitive growth, 2-fold or greater sensitivity to NDMA treatment based on a fitness defect (FD) score significance th PMID:34127714
- NKP2 (Nkp2p): null, homozygous diploid, competitive growth, 2-fold or greater sensitivity to NDMA treatment based on a fitness defect (FD) score significance th PMID:34127714
- RSM27 (mitochondrial 37S ribosomal protein mS33 RSM27): null, homozygous diploid, competitive growth, 2-fold or greater sensitivity to NDMA treatment based on a fitness defect (FD) score significance th PMID:34127714
- YER068C-A: null, homozygous diploid, competitive growth, 2-fold or greater sensitivity to NDMA treatment based on a fitness defect (FD) score significance th PMID:34127714
- TOM5 (Tom5p): null, homozygous diploid, competitive growth, 2-fold or greater sensitivity to NDMA treatment based on a fitness defect (FD) score significance th PMID:34127714
- GLO3 (ADP-ribosylation factor GTPase-activating protein): null, homozygous diploid, competitive growth, 2-fold or greater sensitivity to NDMA treatment based on a fitness defect (FD) score significance th PMID:34127714
- CPA2 (carbamoyl-phosphate synthase (glutamine-hydrolyzing) CPA2): null, homozygous diploid, competitive growth, 2-fold or greater sensitivity to NDMA treatment based on a fitness defect (FD) score significance th PMID:34127714
- MDM10 (Mdm10p): null, homozygous diploid, competitive growth, 2-fold or greater sensitivity to NDMA treatment based on a fitness defect (FD) score significance th PMID:34127714
- JNM1 (Jnm1p): null, homozygous diploid, competitive growth, 2-fold or greater sensitivity to NDMA treatment based on a fitness defect (FD) score significance th PMID:34127714
- YDR455C: null, homozygous diploid, competitive growth, 2-fold or greater sensitivity to NDMA treatment based on a fitness defect (FD) score significance th PMID:34127714
- THP2 (Thp2p): null, homozygous diploid, competitive growth, 2-fold or greater sensitivity to NDMA treatment based on a fitness defect (FD) score significance th PMID:34127714
- CEM1 (fatty acid synthase CEM1): null, homozygous diploid, competitive growth, 2-fold or greater sensitivity to NDMA treatment based on a fitness defect (FD) score significance th PMID:34127714
- COX15 (Cox15p): null, homozygous diploid, competitive growth, 2-fold or greater sensitivity to NDMA treatment based on a fitness defect (FD) score significance th PMID:34127714
- YNL140C (uncharacterized protein): null, homozygous diploid, competitive growth, 2-fold or greater sensitivity to NDMA treatment based on a fitness defect (FD) score significance th PMID:34127714
- HTD2 (hydroxyacyl-thioester dehydratase HTD2): null, homozygous diploid, competitive growth, 2-fold or greater sensitivity to NDMA treatment based on a fitness defect (FD) score significance th PMID:34127714
- ERV14 (cornichon family protein): null, homozygous diploid, competitive growth, 2-fold or greater sensitivity to NDMA treatment based on a fitness defect (FD) score significance th PMID:34127714
- LIP2 (lipoyl(octanoyl) transferase LIP2): null, homozygous diploid, competitive growth, 2-fold or greater sensitivity to NDMA treatment based on a fitness defect (FD) score significance th PMID:34127714
- CBS1 (Cbs1p): null, homozygous diploid, competitive growth, 2-fold or greater sensitivity to NDMA treatment based on a fitness defect (FD) score significance th PMID:34127714
- SWS2 (mitochondrial 37S ribosomal protein uS13m SWS2): null, homozygous diploid, competitive growth, 2-fold or greater sensitivity to NDMA treatment based on a fitness defect (FD) score significance th PMID:34127714
- CPA1 (carbamoyl-phosphate synthase (glutamine-hydrolyzing) CPA1): null, homozygous diploid, competitive growth, 2-fold or greater sensitivity to NDMA treatment based on a fitness defect (FD) score significance th PMID:34127714
- IMG2 (mitochondrial 54S ribosomal protein mL49 IMG2): null, homozygous diploid, competitive growth, 2-fold or greater sensitivity to NDMA treatment based on a fitness defect (FD) score significance th PMID:34127714
- YDL068W: null, homozygous diploid, competitive growth, 2-fold or greater sensitivity to NDMA treatment based on a fitness defect (FD) score significance th PMID:34127714
- BUD31 (U2 snRNP complex subunit BUD31): null, homozygous diploid, competitive growth, 2-fold or greater sensitivity to NDMA treatment based on a fitness defect (FD) score significance th PMID:34127714
- NAM2 (leucine--tRNA ligase NAM2): null, homozygous diploid, competitive growth, 2-fold or greater sensitivity to NDMA treatment based on a fitness defect (FD) score significance th PMID:34127714
- MBP1 (transcription factor MBP1): null, homozygous diploid, competitive growth, 2-fold or greater sensitivity to NDMA treatment based on a fitness defect (FD) score significance th PMID:34127714

Parent terms: is a resistance to chemicals: decreased
